MMP2-AS1
Homo sapiens, Enrichr library lncHUB lncRNA Co-Expression

Set type: genes whose expression correlates most with the named gene across public RNA-seq samples
Resource: https://amp.pharm.mssm.edu/lnchub/

Genes (100):
ABI3, APOBEC3H, ARHGAP25, BATF, C1orf162, C1QA, C1QB, CALHM6, CCL5, CCR5, CD27, CD300LF, CD4, CD48, CD53, CD6, CD72, CD74, CD80, CD86, CLEC10A, CLEC4E, CRTAM, CTSZ, CXCR3,
CXCR6, DEFB128, DOK2, FASLG, FCER1G, FCGR1A, FCGR1BP, FERMT3, GNGT2, GPSM3, GZMA, GZMH, GZMK, GZMM, HCLS1, HCST, HK3, HLA-DMA, HLA-DPB1, HLA-DQA1, HLA-DQA2, HLA-DQB1, HLA-DRB1, HTRA4, IFI30,
IFNG, IGFLR1, IGSF6, IL10RA, IL12RB1, IL21R, ITGAX, ITGB2, LAG3, LAPTM5, LILRB1, LILRB3, LILRB4, LIMD2, LPXN, LST1, MAP4K1, NCF1, NFAM1, NFKBIE, NKG7, NR1H3, OR51I1, OSCAR, PDCD1,
PILRA, PLA2G2D, PLEKHO1, PPM1M, PSMB10, PSTPIP1, PTPN6, PTPRCAP, RASAL3, SIGLEC1, SIGLEC10, SIGLEC7, SIRPG, SLAMF7, SLAMF8, SLC15A3, SLC2A6, SNX20, SPI1, TBX21, TIGIT, TIPE2, TYROBP, UBXN11, WAS
